Organism: Mus musculus (genes given as human orthologs)
Source: Harmonizome dataset MPO Gene-Phenotype Associations
Set type: phenotype
Association: gene-phenotype associations from phenotyping studies of knockout mice
Measurement: association by various assays depending on phenotype

Genes (196):
ABHD5, ACAP3, ACSL3, ADAM17, AKT2, ALDH1A2, ANKH, ANKRD11, APOE, AQP7, ARID5B, ARRDC3, ASPA, ASS1, ATF4, ATR, AXIN1, BAZ1B, BBX, BMP6, BMPER, BNIP3L, CBFA2T2, CBX5, CDO1,
CFL2, CLDN7, CLIP2, CLPP, CNOT3, COL1A1, COL2A1, CPAP, CSGALNACT1, CSNK2A1, CXCL14, DAAM2, DEGS1, DGAT2, DLG1, DLL1, DLL3, DMBX1, DNASE1L2, DNM3OS, DOCK7, DRD2, DSE, DYM, DYRK1A,
EHD1, EIF4H, ESR1, EVC, EYA3, FAM20C, FGF23, FGFR3, FTO, FZD9, G6PC3, GATM, GHR, GHRH, GIGYF2, GLCE, GNAS, GNPTAB, GPER1, GRB2, GUSB, HAND1, HCN2, HES1, HES7,
HFE, HSPG2, HTR2C, HTR6, ID4, IFT20, IGF1, IGF2BP1, IL6ST, INPPL1, INSIG1, IRS1, ITGB1, ITGB1BP1, KAT14, KL, KMT5B, LEP, LEPR, LFNG, LIN28A, LRIG1, LTBP1, MAPK8, MARK2,
MC3R, MED22, MESP2, MEX3C, MFSD2A, MIB2, MIGA2, MYCN, MYO7A, MYSM1, NACAD, NDC1, NDUFS4, NEGR1, NEK1, NFXL1, NKX3-2, NPPC, NPR2, NR2E1, NRN1, NSUN2, NUP133, OPA3, PAPPA,
PAPPA2, PAPSS2, PAX6, PHEX, PHF2, PIAS2, PIK3CA, PITX3, PLCB1, PLVAP, PMM2, PNPLA8, POFUT1, PPP5C, PRCP, PRKG2, PRMT3, PSEN1, PTPN11, RAB6B, RAF1, RHOBTB3, RIPPLY2, ROR2, RPL38,
RPS6KA3, RYR1, SAMD4A, SELENOP, SERINC1, SLC13A5, SLC16A1, SLC20A2, SLC35D1, SLC38A10, SMARCAL1, SMPD3, SMS, SOD2, SOS1, SPPL3, SPRED2, ST14, STARD4, STK36, STRA6, SURF1, TACC3, TBX18, TBX6,
TCF4, THRA, THRB, TMEM119, TNIK, TPD52L2, TPH2, TRAF4, TRAF6, TSHR, TSN, TWSG1, UBA2, UBB, UBE3B, UNC79, USP24, VIPR2, WNT3A, WNT5A, XPNPEP1

Set: decreased body length
decreased measure of the head and trunk (head, thorax and abdomen) in the rostral-caudal direction (Mammalian Phenotype Ontology, MP_0001258)
Link: http://www.informatics.jax.org/searches/Phat.cgi?id=MP:0001258
